Set: MP:0008807 increased liver iron level
Species: Mus musculus
Database: Enrichr library MGI Mammalian Phenotype 2017
Set type: genes associated with a phenotype

Genes (25):
Steap3, Nfe2l2, Ltf, Hfe, Hyal2, Bcs1l, Ank1, Slc11a2, Prkag1, Ndfip2, Hk1, Trib1, Add2, Klf1, Cp, Cckbr, THUMPD3-AS1, Hjv, Spta1, Hbb, Ireb2, Slc40a1, Tfr2, Hamp, Glmp
